Disease: Cysts
Species: Rattus norvegicus
Database: Rat Genome Database disease ontology annotations
Description: Any fluid-filled closed cavity or sac that is lined by an EPITHELIUM. Cysts can be of normal, abnormal, non-neoplastic, or neoplastic tissues.
Identifier: DOID:9007583
Synonyms: Cyst
Parent terms: is a disease of cellular proliferation; is a Anatomical Pathological Conditions
Child terms with annotated genes: polycystic liver disease (12); Van der Woude syndrome (4); megalencephalic leukoencephalopathy with subcortical cysts (4); RNASET2-deficient cystic leukoencephalopathy (1); dermoid cyst (6); ovarian cyst (216); choledochal cyst (8); Tarlov Cysts (1); Central Nervous System Cysts (42); Pilonidal Sinus (3); Branchioma (1); Global Developmental Delay, Lung Cysts, Overgrowth, and Wilms Tumor (1); Epidermal Cyst (2); Follicular Cyst (2); Pancreatic Cyst (6); Bronchogenic Cyst (1); Thyroglossal Cyst (7); Bone Cysts (15); Urachal Cyst (1); meibomian cyst (1)
Further genes annotated only to more specific terms: 320
Evidence codes: ISO sequence orthology

Genes annotated directly (2):
- Flcn (folliculin): ISO from CTD PMID:27072130
- Pkd1 (polycystin 1, transient receptor potential channel interacting): ISO from CTD PMID:21685914
